# lead ion transmembrane transporter activity

Organism: Xenopus tropicalis
Source: Gene Ontology annotations
Aspect: molecular function
Evidence codes: IBA biological aspect of ancestor

Enables the transfer of lead (Pb) ions from one side of a membrane to the other.

Genes annotated directly (1):
- slc11a2 (solute carrier family 11 member 2): enables, IBA

Identifier: GO:0015094
Parent terms: is a metal ion transmembrane transporter activity
